# RPMI8402 HAEMATOPOIETIC AND LYMPHOID TISSUE

Organism: Homo sapiens
Source: Enrichr library Cancer Cell Line Encyclopedia
Set type: genes highly expressed in a cancer cell line relative to other lines
Resource: https://portals.broadinstitute.org/ccle/home

Genes (231):
SEPTIN6 ABCG1 ADA2 ADCYAP1 ADGRG3 AJAP1 ALDH1A2 ARID1B ARIH2OS ARMC12 ARMH1 ASB17 ASH2L ATP6AP1L BCL11B BIN2 BOLL BTN1A1 C14orf39 C20orf203 C8orf44 C9orf72 CASC15 CCDC138 CCR8
CCR9 CCSAP CD2 CD247 CD34 CD3D CD3E CD3G CD40LG CD47 CD5 CD6 CELA1 CEP57L1 CEP85L CHI3L2 CIAO3 CLDN5 CLIP3 CMTM1 CMTM2 CNOT6L CORO6 CPA3 CR2
CTNNBL1 CTSG CXorf65 CYMP CYSLTR2 CYTH1 DAND5 DNMT3A DNTT DYRK1A EBF4 ECRG4 EPHB6 ERG ERVFRD-1 FAM124B FAM30A FBXO44 FLJ35024 FLJ38379 FLT1 FRMPD4 GABRD GALNT6 GBP4
GIMAP1 GIMAP2 GIMAP4 GIMAP6 GIMAP7 GIMAP8 GLP1R GNRH1 GPA33 GRAP2 GSC GTF3C5 GUCY1A1 GUCY1B1 GVINP1 H2BC17 H3-4 HES4 HP1BP3 IGHV4-34 IKZF4 IRX1 ITIH4 JAK3 KANK4
KLRA1P KRT1 KRT2 L1TD1 LAIR1 LAX1 LCK LCT LDLRAD4 LEF1 LIN54 LINC00051 LINC01148 LINC01550 LINC01561 LINC02693 LKAAEAR1 LMO1 LOC100129858 LOC100505920 LOC100506082 LOC100506124 LOC100506606 LOC100506776 LOC100507106
LOC100507111 LOC100507266 LOC147670 LOC286467 LOC339822 LOC389043 LOC400680 LOC646576 LOC728606 LOC728743 LOC79015 LRRC70 LYL1 LZTFL1 MAL MED12L MFAP4 MSL2 MYO7B NDST3 NEIL3 NFE2 NKX3-1 NR2C2 NRXN2
NUDT10 OGN OR2L13 OR3A1 OR3A2 ORAI1 PEBP4 PECAM1 PGGHG PIKFYVE PLAAT5 POU4F1 PPAN PRKCQ PROSER3 PTPRD PVRIG RAB37 RGL4 RHOU RHOXF1 RHPN1-AS1 RIC3 RNF168 RUNX1
SAYSD1 SCAI SCARF1 SCN2A SELL SH2D1A SHQ1 SIX6 SLA2 SLC1A7 SLC22A16 SLC4A8 SLC7A3 SMIM24 SPNS3 SRBD1 STAT5A STAT5B SYCE1 SYCE2 TAF8 TAL1 TAS2R4 TAS2R5 TBC1D10C
TCAM1P TCF7 TENM4 TESPA1 TEX19 TFDP2 THAP9 TMEM132C TMEM132D TMEM8B TMIGD2 TNFRSF4 TNRC6C TRAF3IP2-AS1 TRAT1 TRAV22 TRAV30 TRAV36DV7 TRBC2 UBASH3A ULK4 UMODL1 USP44 VN1R1 WT1-AS
YPEL1 ZAP70 ZNF22-AS1 ZNF354C ZNF391 ZNF445
